# hypertrophic cardiomyopathy 14

Organism: Mus musculus
Source: Alliance of Genome Resources disease annotations
Evidence codes: IEA electronic annotation; TAS traceable author statement

A familial hypertrophic cardiomyopathy that has material basis in mutation in the MYH6 gene.

Associated genes (1):
- Myh6 (myosin, heavy polypeptide 6, cardiac muscle, alpha): implicated, TAS (Myh6<tm3.1Jse>) PMID:20811150; TAS (Myh6<tm1Jse>) PMID:8614836; TAS (Myh6<tm1Jse>) PMID:15001446; 9 more | implicated via orthology, IEA based on MYH6 (Hsa), Myh6 (Rno)

Identifier: DOID:0110320
Synonyms: cardiomyopathy familial hypertrophic 14; CMH14
Parent terms: is a familial hypertrophic cardiomyopathy
